Organism: Homo sapiens
Source: DISEASES (Jensen lab), knowledge channel; confidence from 1 to 5

Genes annotated directly (4):
- APCS (amyloid P component, serum): confidence 4, AmyCo
- APP (amyloid beta precursor protein): confidence 5, MedlinePlus
- CST3 (cystatin C): confidence 4, AmyCo | confidence 5, MedlinePlus
- ITM2B (integral membrane protein 2B): confidence 5, MedlinePlus

Further genes annotated to more specific terms (9):
SDC2 HSPG2 SERPINA3 SDC3 CLU APOE GPC1 AGRN SDC1

Term: CST3-related cerebral amyloid angiopathy
A cerebral amyloid angiopathy that has material basis in an autosomal dominant mutation of the CST3 gene on chromosome 20p11.21.
Identifier: DOID:0070027
Synonyms: amyloidosis VI; Autosomal Dominant Cerebrovascular Amyloidosis; Cerebral Amyloid Angiopathy, Familial; Cerebral Amyloid Angiopathy, Genetic; cerebroarterial amyloidosis, Icelandic type; Dutch Type Hereditary Cerebral Amyloid Angiopathy
Parent terms: is a autosomal dominant disease; is a brain small vessel disease; is a Familial Amyloidosis; is a Metabolic Brain Diseases, Inborn; is a cerebral amyloid angiopathy
Child terms with annotated genes: ITM2B-related cerebral amyloid angiopathy 1 (12)
